# Hyperimmunoglobulinemia D syndrome (HIDS)

Organism: Homo sapiens
Source: Enrichr library Rare Diseases GeneRIF ARCHS4 Predictions
Set type: genes associated with a disease
Resource: https://www.ncbi.nlm.nih.gov/gene/about-generif

Genes (200):
ADA2 TLR4 RASGRP4 NADK IRAK2 DDX60L CSF3R ADGRE3 LCP1 GLT1D1 PSTPIP1 KDM6B TREM1 HCK MNDA ACSL1 IL1R2 PLBD1 NAMPTP1 STK40 LRRC25 GLIPR2 HCAR2 PRKCD TREML4
PTGS2 IRF1 ARHGAP30 XPO6 CPPED1 MMP25 FAM157A ARHGAP9 ADAM8 RHOG ELF4 NCF1C SQOR BCL6 NLRP12 MYD88 CD53 IL6R SBNO2 TYROBP WAS TLR2 NFAM1 PTAFR ITGAX
SSH2 HLA-B CCR1 PROK2 NINJ1 FGL2 FPR1 FCER1G GBP2 THEMIS2 EVI2B LILRA6 HLA-A CTSS NOD2 VASP RIPOR2 CCR3 TREML2 COTL1 HLA-E LCP2 FFAR2 FPR2 TNFRSF1B
MPEG1 PILRA CHST15 VNN2 JAML HCLS1 APOBR MOB3A SLC43A2 LIMK2 LYN CLEC12A IL17RA LILRA2 GPR84 CYTH4 SELPLG ADORA2A EFHD2 LAPTM5 ZDHHC18 PPP1R18 TCIRG1 HLA-C DPEP2
GPSM3 MX2 AC018755.18 FMNL1 TNIP1 LIPN FCGR3A AP5B1 IFNGR2 IL10RA RNF19B CD300E VAV1 NAMPT CSF2RB RASSF2 RASSF5 SLC11A1 ADGRE5 PIK3R5 LILRB1 TBXAS1 FCN1 R3HDM4 GCA
TMEM154 CLEC4E MYO1F SIRPB1 SLC15A3 AOAH LILRA5 ABTB1 GMIP CFP LILRB2 SPI1 SIGLEC14 TNFRSF10C SECTM1 RNF149 TLR1 TLR8 FCGR3B CEACAM3 C5AR1 CXCR2 KCNE3 IGSF6 NCF1B
TAP1 TYMP HK3 SIGLEC5 PLXNC1 ARHGAP25 TRIM25 CLEC7A NCF4 ATG16L2 LITAF FGR BCL3 SMAP2 CASP5 PLEKHO2 CASP4 STX11 SOD2 TNFAIP2 FRAT1 LILRA1 ARHGAP27 NLRC4 ADGRE2
TLR6 CD300LB ADGRG3 OSCAR MXD1 ARRB2 HRH2 NCF1 ALOX5 PLAUR ADGRE1 SIRPB2 P2RY13 ARAP1 VSIR TMEM71 LILRB3 NCF2 EHD1 CDC42SE1 SIGLEC9 AQP9 APOBEC3A CXCR1 CEBPB
